molybdopterin-synthase sulfurtransferase activity
Sus scrofa, Gene Ontology annotations

Catalysis of the reaction: [Molybdopterin-synthase sulfur-carrier protein]-Gly-Gly-AMP + [cysteine desulfurase]-S-sulfanyl-L-cysteine = AMP [molybdopterin-synthase sulfur-carrier protein]-Gly-NH-CH(2)-C(O)SH + cysteine desulfurase.

Identifier: GO:0061604
Parent terms: is a sulfurtransferase activity
Aspect: molecular function
Evidence codes: IEA electronic annotation; ISS sequence or structural similarity

Genes annotated directly (1):
- MOCS3 (molybdenum cofactor synthesis 3): enables, IEA; ISS
